utilization of carbon source: absent (ethanol)
Candida albicans SC5314, Candida Genome Database phenotype annotations

Parent terms: is a utilization of carbon source: absent

Genes whose perturbation gives this phenotype (8):
- FOX2 (bifunctional hydroxyacyl-CoA dehydrogenase/enoyl-CoA hydratase): null, homozygous diploid, classical genetics PMID:17158734
- CAT2 (carnitine O-acetyltransferase): null, homozygous diploid, classical genetics PMID:18281597
- CAALFM_CR04880WA (threonine aldolase): null, homozygous diploid, classical genetics PMID:19289605
- ICL1 (isocitrate lyase 1): null, homozygous diploid, classical genetics PMID:34202465; null, homozygous diploid, classical genetics PMID:17158734; null, homozygous diploid, classical genetics PMID:11452311
- CAALFM_C502920WA (uncharacterized protein): null, homozygous diploid, classical genetics PMID:19289605
- CAALFM_CR04870CA (uncharacterized protein): null, homozygous diploid, classical genetics PMID:19289605
- MCU1 (Mcu1p): null, homozygous diploid, classical genetics, YNB medium at 37 deg PMID:25626172
- CAALFM_C704310CA (uncharacterized protein): null, homozygous diploid, classical genetics PMID:19289605
